Set: Fatty liver disease
Species: Homo sapiens
Database: Enrichr library Jensen DISEASES
Set type: genes associated with a disease
Resource: http://diseases.jensenlab.org/

Genes (85):
APOC3, PPARG, NCAN, GLT8D2, CYP2E1, LYPLAL1, PLIN2, CYP7A1, PPARGC1A, IRS1, INS, SREBF2, LPIN1, SAMM50, COL13A1, HSA-MIR-122-5P, KRT18, SIRT1, FGF21, XBP1, UCP2, DGAT1, NR1I3, NR1H4, RARRES2,
FABP1, GGT1, NAMPT, GOT2, PPARA, ACOX1, IL6, CCL2, CRP, AKT1, ALB, LEPR, DGAT2, SREBF1, CRACR2A, FASN, MAPK8, MBOAT7, CPT1A, PLIN1, GGT2P, LEP, ADIPOQ, AWAT1, BAAT,
LDLR, ADIPOR1, HAMP, IRS2, TF, DPP4, APOB, RBP4, FBL, SLC27A2, IL1B, PNPLA2, MLXIPL, PARVB, PNPLA3, ACACA, MTTP, RETN, SERPINE1, FOXO1, PCK1, AHSG, ADIPOR2, TLR4, HFE,
MIR7-3HG, GCG, HMGCR, NPC1L1, SCD, TM6SF2, HSPA5, TNF, COG2, ERLIN1
